# abnormal microtubule cytoskeleton morphology during mitotic interphase

Organism: Schizosaccharomyces pombe
Source: PomBase single-locus phenotype annotations

A physical cellular phenotype observed in the vegetative growth phase of the life cycle in which the size, shape, or structure of the microtubule cytoskeleton is abnormal during interphase of the mitotic cell cycle.

Genes whose perturbation gives this phenotype (188):
- ryh1: ryh1delta (deletion, experimental phenotypic) PMID:25373780
- pfd5: pfd5delta (deletion, experimental phenotypic) PMID:25373780
- ser2: ser2delta (deletion, experimental phenotypic) PMID:25373780
- tdh1: tdh1delta (deletion, experimental phenotypic) PMID:25373780
- png1: png1delta (deletion, experimental phenotypic) PMID:25373780
- paf1 (RNA polymerase II-associated Paf1 complex protein): paf1delta (deletion, experimental phenotypic) PMID:25373780
- rad55 (DNA recombination mediator, RecA family ATPase Rad55/Rhp55): rad55delta (deletion, experimental phenotypic) PMID:25373780
- ulp2: ulp2delta (deletion, experimental phenotypic) PMID:25373780
- set1: set1delta (deletion, experimental phenotypic) PMID:25373780
- liz1: liz1delta (deletion, experimental phenotypic) PMID:25373780
- ecm31: ecm31delta (deletion, experimental phenotypic) PMID:25373780
- git3: git3delta (deletion, experimental phenotypic) PMID:25373780
- snz1: snz1delta (deletion, experimental phenotypic) PMID:25373780
- cdt2: cdt2delta (deletion, experimental phenotypic) PMID:25373780
- SPOM_SPAC343.20: SPAC343.20delta (deletion, experimental phenotypic) PMID:25373780
- rps1002 (40S ribosomal protein eS10): rps1002delta (deletion, experimental phenotypic) PMID:25373780
- SPOM_SPAC227.17C: rea1delta (deletion, experimental phenotypic) PMID:25373780
- cox19: cox19delta (deletion, experimental phenotypic) PMID:25373780
- osr2: osr2delta (deletion, experimental phenotypic) PMID:25373780
- cys11: cys11delta (deletion, experimental phenotypic) PMID:25373780
- ccr1: ccr1delta (deletion, experimental phenotypic) PMID:25373780
- sal3: sal3delta (deletion, experimental phenotypic) PMID:25373780
- mcl1: mcl1delta (deletion, experimental phenotypic) PMID:25373780
- rpl801 (60S ribosomal protein uL2): rpl801delta (deletion, experimental phenotypic) PMID:25373780
- swd1: swd1delta (deletion, experimental phenotypic) PMID:25373780
- csr101: csr101delta (deletion, experimental phenotypic) PMID:25373780
- pof3: pof3delta (deletion, experimental phenotypic) PMID:25373780
- rsc4: rsc4delta (deletion, experimental phenotypic) PMID:25373780
- tom7 (mitochondrial TOM complex subunit Tom7): tom7delta (deletion, experimental phenotypic) PMID:25373780
- hem14: hem14delta (deletion, experimental phenotypic) PMID:25373780
- nts1: nts1delta (deletion, experimental phenotypic) PMID:25373780
- SPOM_SPBC685.03: SPBC685.03delta (deletion, experimental phenotypic) PMID:25373780
- pka1: pka1delta (deletion, experimental phenotypic) PMID:25373780
- bmt2: bmt2delta (deletion, experimental phenotypic) PMID:25373780
- wbp4 (WW domain-binding protein 4): wbp4delta (deletion, experimental phenotypic) PMID:25373780
- msy1: msy1delta (deletion, experimental phenotypic) PMID:25373780
- sbh1: sbh1delta (deletion, experimental phenotypic) PMID:25373780
- vps25: vps25delta (deletion, experimental phenotypic) PMID:25373780
- elp2: elp2delta (deletion, experimental phenotypic) PMID:25373780
- pex5: pex5delta (deletion, experimental phenotypic) PMID:25373780
- cyb502: cyb502delta (deletion, experimental phenotypic) PMID:25373780
- dep1 (Rpd3L histone deacetylase complex subunit, Sds3-like family protein Dep1): dep1delta (deletion, experimental phenotypic) PMID:25373780
- csn1 (COP9/signalosome complex subunit Csn1): csn1delta (deletion, experimental phenotypic) PMID:25373780
- hem25: hem25delta (deletion, experimental phenotypic) PMID:25373780
- nif1: nif1delta (deletion, experimental phenotypic) PMID:25373780
- rpl3001: rpl3001delta (deletion, experimental phenotypic) PMID:25373780
- mok11: mok11delta (deletion, experimental phenotypic) PMID:25373780
- kap113: kap113delta (deletion, experimental phenotypic) PMID:25373780
- erp2: erp2delta (deletion, experimental phenotypic) PMID:25373780
- tip1: tip1delta (deletion, experimental phenotypic) PMID:25373780
- ash2: ash2delta (deletion, experimental phenotypic) PMID:25373780
- elp6: elp6delta (deletion, experimental phenotypic) PMID:25373780
- pmt1: pmt1delta (deletion, experimental phenotypic) PMID:25373780
- wat1: wat1delta (deletion, experimental phenotypic) PMID:25373780
- vps36: vps36delta (deletion, experimental phenotypic) PMID:25373780
- cph2: cph2delta (deletion, experimental phenotypic) PMID:25373780
- cao2: cao2delta (deletion, experimental phenotypic) PMID:25373780
- rgp1: rgp1delta (deletion, experimental phenotypic) PMID:25373780
- clr5: clr5delta (deletion, experimental phenotypic) PMID:25373780
- erg4: erg4delta (deletion, experimental phenotypic) PMID:25373780
- rrp2: rrp2delta (deletion, experimental phenotypic) PMID:25373780
- gfh1 (gamma tubulin complex GCP4 subunit Gfh1): gfh1delta (deletion, experimental phenotypic) PMID:25373780
- rdh54: rdh54delta (deletion, experimental phenotypic) PMID:25373780
- mss116: mss116delta (deletion, experimental phenotypic) PMID:25373780
- dph3: dph3delta (deletion, experimental phenotypic) PMID:25373780
- ifh1: crf1delta (deletion, experimental phenotypic) PMID:25373780
- tho7: tho7delta (deletion, experimental phenotypic) PMID:25373780
- rad51: rad51delta (deletion, experimental phenotypic) PMID:25373780
- rqt2: rqt2delta (deletion, experimental phenotypic) PMID:25373780
- ltc1: ltc1delta (deletion, experimental phenotypic) PMID:25373780
- aps3: aps3delta (deletion, experimental phenotypic) PMID:25373780
- exo2: exo2delta (deletion, experimental phenotypic) PMID:25373780
- ada2: ada2delta (deletion, experimental phenotypic) PMID:25373780
- SPOM_SPAPB1A10.08: SPAPB1A10.08delta (deletion, experimental phenotypic) PMID:25373780
- pfd1: pfd1delta (deletion, experimental phenotypic) PMID:25373780
- nas6 (gankyrin): nas6delta (deletion, experimental phenotypic) PMID:25373780
- SPOM_SPBC17A3.05C: SPBC17A3.05cdelta (deletion, experimental phenotypic) PMID:25373780
- apl4: apl4delta (deletion, experimental phenotypic) PMID:25373780
- rrf1: rrf1delta (deletion, experimental phenotypic) PMID:25373780
- efc25: efc25delta (deletion, experimental phenotypic) PMID:25373780
- red1: red1delta (deletion, experimental phenotypic) PMID:25373780
- sro7: sro7delta (deletion, experimental phenotypic) PMID:25373780
- arf6: arf6delta (deletion, experimental phenotypic) PMID:25373780
- svf1: svf1delta (deletion, experimental phenotypic) PMID:25373780
- ctp1: ctp1delta (deletion, experimental phenotypic) PMID:25373780
- trs8502 (TRAPP III complex subunit Trs8502): trs8502delta (deletion, experimental phenotypic) PMID:25373780
- nat2: nat2delta (deletion, experimental phenotypic) PMID:25373780
- vps16: vps16delta (deletion, experimental phenotypic) PMID:25373780
- apl5: apl5delta (deletion, experimental phenotypic) PMID:25373780
- ale1: ale1delta (deletion, experimental phenotypic) PMID:25373780
- utp502: utp502delta (deletion, experimental phenotypic) PMID:25373780
- yox1: yox1delta (deletion, experimental phenotypic) PMID:25373780
- cid12: cid12delta (deletion, experimental phenotypic) PMID:25373780
- rxt2 (Clr6 and Rpd3L histone deacetylase complex subunit Rxt2): rxt2delta (deletion, experimental phenotypic) PMID:25373780
- trp1322 (TRP-like ion channel protein): trp1322delta (deletion, experimental phenotypic) PMID:25373780
- med20: med20delta (deletion, experimental phenotypic) PMID:25373780
- slx9 (ribosome biogenesis protein): slx9delta (deletion, experimental phenotypic) PMID:25373780
- tea2: tea2delta (deletion, experimental phenotypic) PMID:25373780
- met14: met14delta (deletion, experimental phenotypic) PMID:25373780
- nod1 (protein Nod1): nod1delta (deletion, experimental phenotypic) PMID:25373780
- cph1: cph1delta (deletion, experimental phenotypic) PMID:25373780
- med18: med18delta (deletion, experimental phenotypic) PMID:25373780
- thi201: thi201delta (deletion, experimental phenotypic) PMID:25373780
- gma12: gma12delta (deletion, experimental phenotypic) PMID:25373780
- vps32: vps32delta (deletion, experimental phenotypic) PMID:25373780
- ccq1: ccq1delta (deletion, experimental phenotypic) PMID:25373780
- meu34: meu34delta (deletion, experimental phenotypic) PMID:25373780
- cps3: cps3delta (deletion, experimental phenotypic) PMID:25373780
- fit1: fit1delta (deletion, experimental phenotypic) PMID:25373780
- tsf1: tsf1delta (deletion, experimental phenotypic) PMID:25373780
- mor2: mor2-786 (nucleotide_mutation, Not assayed or wild type, microscopy) PMID:12234926
- mpn1: mpn1delta (deletion, experimental phenotypic) PMID:25373780
- mrpl1: mrpl1delta (deletion, experimental phenotypic) PMID:25373780
- rpn10: rpn10delta (deletion, experimental phenotypic) PMID:25373780
- trm2: trm2delta (deletion, experimental phenotypic) PMID:25373780
- rep2: rep2delta (deletion, experimental phenotypic) PMID:25373780
- erd1 (EXS domain-containing protein): erd1delta (deletion, experimental phenotypic) PMID:25373780
- wis1: wis1delta (deletion, experimental phenotypic) PMID:25373780
- pfd2: pfd2delta (deletion, experimental phenotypic) PMID:25373780
- lon1: lon1delta (deletion, experimental phenotypic) PMID:25373780
- qcr6: qcr6delta (deletion, experimental phenotypic) PMID:25373780
- bag101: bag101delta (deletion, experimental phenotypic) PMID:25373780
- tel1: tel1delta (deletion, experimental phenotypic) PMID:25373780
- pep3 (ubiquitin-protein ligase E3): pep3delta (deletion, experimental phenotypic) PMID:25373780
- tea1: tea1delta (deletion, experimental phenotypic) PMID:25373780
- ria1: ria1delta (deletion, experimental phenotypic) PMID:25373780
- SPOM_SPAC27E2.03C: ola1delta (deletion, experimental phenotypic) PMID:25373780
- tup12: tup12delta (deletion, experimental phenotypic) PMID:25373780
- vps66: vps66delta (deletion, experimental phenotypic) PMID:25373780
- vps1: vps1delta (deletion, experimental phenotypic) PMID:25373780
- sce3: sce3delta (deletion, experimental phenotypic) PMID:25373780
- naa30: naa30delta (deletion, experimental phenotypic) PMID:25373780
- puf4: puf4delta (deletion, experimental phenotypic) PMID:25373780
- did4: did4delta (deletion, experimental phenotypic) PMID:25373780
- elp3: elp3delta (deletion, experimental phenotypic) PMID:25373780
- upf3: upf3delta (deletion, experimental phenotypic) PMID:25373780
- SPOM_SPBC1604.12: SPBC1604.12delta (deletion, experimental phenotypic) PMID:25373780
- ypa1: ypa1delta (deletion, experimental phenotypic) PMID:25373780
- mms1: mms1delta (deletion, experimental phenotypic) PMID:25373780
- SPOM_SPBC16G5.07C: sto1delta (deletion, experimental phenotypic) PMID:25373780
- pfd3: pfd3delta (deletion, experimental phenotypic) PMID:25373780
- fkh2: fkh2delta (deletion, experimental phenotypic) PMID:25373780
- gcn5: gcn5delta (deletion, experimental phenotypic) PMID:25373780
- mak1 (phosphorelay sensor kinase Mak1): mak1delta (deletion, experimental phenotypic) PMID:25373780
- sol1: sol1delta (deletion, experimental phenotypic) PMID:25373780
- csn2: csn2delta (deletion, experimental phenotypic) PMID:25373780
- aah3 (GPI-anchored glycosyl hydrolase family 13 protein): aah3delta (deletion, experimental phenotypic) PMID:25373780
- oxa102 (translocase Oxa101): oxa102delta (deletion, experimental phenotypic) PMID:25373780
- etf1: etf1delta (deletion, experimental phenotypic) PMID:25373780
- SPOM_SPAC5H10.04: SPAC5H10.04delta (deletion, experimental phenotypic) PMID:25373780
- kti12: kti12delta (deletion, experimental phenotypic) PMID:25373780
- oxs1: oxs1delta (deletion, experimental phenotypic) PMID:25373780
- ppk13: ppk13delta (deletion, experimental phenotypic) PMID:25373780
- SPOM_SPAC1687.08: SPAC1687.08delta (deletion, experimental phenotypic) PMID:25373780
- emc6: emc6delta (deletion, experimental phenotypic) PMID:25373780
- SPOM_SPBC16E9.15: SPBC16E9.15delta (deletion, experimental phenotypic) PMID:25373780
- ltv1: ltv1delta (deletion, experimental phenotypic) PMID:25373780
- cbp1: cbp1delta (deletion, experimental phenotypic) PMID:25373780
- emr1: emr1delta (deletion, experimental phenotypic) PMID:25373780
- mre11 (Mre11 nuclease): mre11delta (deletion, experimental phenotypic) PMID:25373780
- ebs1 (EST1 family protein): esl1delta (deletion, experimental phenotypic) PMID:25373780
- ssa1 (heat shock protein Ssa1): ssa1delta (deletion, experimental phenotypic) PMID:25373780
- tlg2: tlg2delta (deletion, experimental phenotypic) PMID:25373780
- spf1: spf1delta (deletion, experimental phenotypic) PMID:25373780
- elp4: elp4delta (deletion, experimental phenotypic) PMID:25373780
- tup11: tup11delta (deletion, experimental phenotypic) PMID:25373780
- ubi1: ubi1delta (deletion, experimental phenotypic) PMID:25373780
- sco1: sco1delta (deletion, experimental phenotypic) PMID:25373780
- mob2: mob2delta (deletion, microscopy) PMID:12456722
- SPOM_SPBC1861.05: SPBC1861.05delta (deletion, experimental phenotypic) PMID:25373780
- spo7: spo7delta (deletion, experimental phenotypic) PMID:25373780
- arp42: arp42delta (deletion, experimental phenotypic) PMID:25373780
- tea4: tea4delta (deletion, experimental phenotypic) PMID:25373780
- ago1: ago1delta (deletion, experimental phenotypic) PMID:25373780
- sin1: sin1delta (deletion, experimental phenotypic) PMID:25373780
- csx1 (RNA-binding protein Csx1): csx1delta (deletion, experimental phenotypic) PMID:25373780
- rpl3702: rpl3702delta (deletion, experimental phenotypic) PMID:25373780
- coq5: coq5delta (deletion, experimental phenotypic) PMID:25373780
- mpg2: mpg2delta (deletion, experimental phenotypic) PMID:25373780
- fft2 (protein Fft2): fft2delta (deletion, experimental phenotypic) PMID:25373780
- gas5 (1,3-beta-glucanosyltransferase Gas5): gas5delta (deletion, experimental phenotypic) PMID:25373780
- nab3: nab3delta (deletion, experimental phenotypic) PMID:25373780
- cuf1: cuf1delta (deletion, experimental phenotypic) PMID:25373780
- pxr1: pxr1delta (deletion, experimental phenotypic) PMID:25373780
- rad50: rad50delta (deletion, experimental phenotypic) PMID:25373780
- zfs1: zfs1delta (deletion, experimental phenotypic) PMID:25373780
- mal3: mal3delta (deletion, experimental phenotypic) PMID:25373780
- SPOM_SPAC15E1.02C: SPAC15E1.02cdelta (deletion, experimental phenotypic) PMID:25373780

Further genes annotated to more specific terms (22):
- alp1 (tubulin-specific chaperone cofactor D Alp1)
- alp11 (tubulin-specific chaperone cofactor B)
- alp16 (gamma tubulin complex GCP6 subunit Alp16)
- alp31 (tubulin-specific chaperone cofactor A Alp31)
- alp4 (gamma tubulin complex GCP2 subunit Alp4)
- alp6 (gamma tubulin complex GCP3 subunit Alp6)
- alp7 (kinetochore-associated protein Alp7)
- amo1 (nuclear rim protein Amo1)
- cdc10 (DNA-binding transcription factor, MBF transcription factor complex subunit Cdc10)
- gtb1 (gamma-tubulin)
- klp5 (kinesin-8 family plus-end directed microtubule motor Klp5)
- klp6 (kinesin-8 family plus-end directed microtubule motor Klp6)
- klp8 (kinesin-like protein Klp8)
- mcp1 (protein mcp1)
- moe1 (translation initiation factor eIF3d)
- mto1 (gamma tubulin complex linker Mto1)
- mto2 (gamma tubulin complex linker Mto2)
- nak1 (PAK-like kinase Nak1)
- pmo25 (mo25 family protein Pmo25)
- rgf1 (RhoGEF family guanine nucleotide exchange factor Rgf1)
- rsp1 (random septum position protein, DNAJ domain protein Rsp1)
- rst2 (DNA-binding transcription factor, glucose starvation sensing, Rst2)

Identifier: FYPO:0003625
Synonyms: abnormal microtubule cytoskeleton morphology during interphase of mitotic cell cycle
Parent terms: is a abnormal microtubule cytoskeleton morphology during vegetative growth
Child terms with annotated genes: curved interphase microtubules (20); long interphase microtubules (3); short interphase microtubules (12)
